primary root
Homo sapiens, Harmonizome dataset TISSUES Text-mining Tissue Protein Expression Evidence Scores

The main root of a plant is called the primary root; others are called secondary roots. (BRENDA Tissue and Enzyme Source Ontology, BTO_0001182)

Set type: tissue
Association: protein-tissue associations from automated text-mining of biomedical literature
Measurement: association by text-mining

Genes (194):
IGSF9, LARS1, GUSB, MGAM, TAF9, FAM107A, BLOC1S1, AGPS, CAMTA1, MOB1B, SLC71A2, ATN1, PTPRM, HPS4, ELP4, MOB1A, RCC2, URI1, SLC6A16, ADH1A, SLC6A9, LSM4, SLC6A5, ASPG, SLC6A18,
GCM2, ELP3, SLC6A17, NFYA, CHRM2, SLC6A12, SNRK, RBM8A, SLC6A13, SLC20A1, ZBTB25, UBN1, ARAF, CAT, RBM5, DNAH8, ADH4, PIN4, H2AZ1, CIC, FPGS, SLC6A14, ERH, RAB18, PLAC8,
ANGPT4, PRSS12, SOD2, ADH1B, RBMS2, ZNF266, LRCH4, MAP4, RUNX1T1, SLC6A20, SUGP1, GSR, CLPB, PAOX, SLC6A15, PLAGL2, LYST, BUB3, NRG2, CACNA1F, PRODH, SLC15A4, NFYB, SLC6A11, TFIP11,
SLC6A8, TPR, NTSR1, PKP2, CENPE, CNGB1, SPX, SLC25A18, DECR1, SLN, SH2D3A, LAX1, GPT2, RNF31, SLK, SLC6A19, RHOD, TUBB, FUT1, BOLL, KMT2A, MEGF6, DYNLT1, DPEP1, GIPC1,
SDHAF2, NOX1, CAND2, MBNL1, NIN, NBPF8, SLC26A2, CALM3, CALM2, HMGB2, CALM1, PAPSS1, MRS2, NADK, CLIP1, LTB, DSE, HM13, WIPF2, STOM, GPI, PGLYRP1, CDKN2A, GPT, TFG,
UBR5, A4GALT, PPAN, STX8, SLC6A6, ME3, PIN1, BTNL2, IFITM2, HPGDS, SLC6A3, UGP2, SERPINB8, GSTM1, PCK2, CALR, PCK1, MDH2, TUBA1A, FDFT1, GALP, MDH1, ASNS, G6PD, LGALS4,
CILK1, RRM1, PTGDR, GRK2, SST, MN1, RIPK1, MATK, FMN1, MNX1, SRI, FDPS, AOX1, GOLPH3, SOS1, NPC1, KLHL27, HMGA1, LAP3, RPE65, NBPF10, TXN, HMX1, PHB1, RB1,
FKBP1A, ZKSCAN7, LBR, MAPK1, ACKR1, ANXA1, NPPB, GJB6, MGP, TPH1, PHLPP1, TNFSF13B, RNASE3, RPS6KB1, PRTN3, HMGCR, GLUL, DBH, MMP3
